# microvillus

Organism: Bos taurus
Source: Gene Ontology annotations
Aspect: cellular component
Evidence codes: IBA biological aspect of ancestor; IEA electronic annotation; ISS sequence or structural similarity

Thin cylindrical membrane-covered projections on the surface of an animal cell containing a core bundle of actin filaments. Present in especially large numbers on the absorptive surface of intestinal cells.

Genes annotated directly (15):
- RDX (radixin): is active in, IBA | located in, ISS; IEA
- HYAL2 (hyaluronidase 2): located in, ISS
- EZR (ezrin): is active in, IBA | located in, ISS; IEA
- VIL1 (villin 1): located in, ISS; IEA
- CALML4 (calmodulin like 4): located in, ISS; IEA
- MSN (moesin): is active in, IBA | located in, ISS; IEA
- NHERF1 (NHERF family PDZ scaffold protein 1): located in, ISS; IEA
- SPEF1 (sperm flagellar 1): located in, IEA; ISS
- WWOX (WW domain containing oxidoreductase): colocalizes with, IEA
- USH1C (USH1 protein network component harmonin): located in, IEA; ISS
- TGFB1 (transforming growth factor beta 1): colocalizes with, IEA; ISS
- ENPP7 (ectonucleotide pyrophosphatase/phosphodiesterase 7): is active in, IBA | located in, IEA
- ATP6V1B1 (ATPase H+ transporting V1 subunit B1): located in, ISS PMID:14585495
- CD44 (CD44 molecule): located in, IEA; ISS
- MYO1A (myosin IA): is active in, IBA | located in, ISS

Genes annotated directly: located in, IEA (23):
- ANGPT1 (angiopoietin 1)
- AVIL (advillin)
- BBS2 (Bardet-Biedl syndrome 2)
- CBLIF (cobalamin binding intrinsic factor)
- CD302 (CD302 molecule)
- CLCA1 (chloride channel accessory 1)
- CLIC4 (chloride intracellular channel 4)
- CLRN1 (clarin 1)
- CRB1 (crumbs cell polarity complex component 1)
- ESPN (espin)
- F1MNS7
- F6QSX2
- GRXCR1 (glutaredoxin and cysteine rich domain containing 1)
- IFT20 (intraflagellar transport 20)
- IQGAP2 (IQ motif containing GTPase activating protein 2)
- LRRK2 (leucine rich repeat kinase 2)
- MYO1G (myosin IG)
- MYO6 (myosin VI)
- MYO7A (myosin VIIA)
- MYO7B (myosin VIIB)
- NF2 (NF2, moesin-ezrin-radixin like (MERLIN) tumor suppressor)
- PODXL (podocalyxin like)
- TPRN (taperin)

Genes annotated directly: is active in, IBA (6):
PROM1 PROM2 STARD10 MYO1F MYO1D MYO1C

Further genes annotated to more specific terms (6):
AMN, CDHR2, CUBN, PTPRH, SLC6A6, SLC7A11

Identifier: GO:0005902
Parent terms: is a actin-based cell projection
Child terms with annotated genes: microvillus membrane (12)
